Gene list: DNA DAMAGE REPAIR AND RESPONSE SYSTEM
Species: Homo sapiens
Database: Enrichr library CM4AI U2OS Protein Localization Assemblies
Set type: subunits of a protein complex or assembly
Resource: https://cm4ai.org/

Genes (18):
- TERF1 (telomeric repeat binding factor 1)
- LIG4 (DNA ligase 4)
- PAXX (PAXX non-homologous end joining factor)
- XRCC1 (X-ray repair cross complementing 1)
- TIMELESS (timeless circadian regulator)
- FARSB (phenylalanyl-tRNA synthetase subunit beta)
- XRCC4 (X-ray repair cross complementing 4)
- POLR1B (RNA polymerase I subunit B)
- HMCES (5-hydroxymethylcytosine binding, ES cell specific)
- XRCC6 (X-ray repair cross complementing 6)
- APTX (aprataxin)
- LRIG3 (leucine rich repeats and immunoglobulin like domains 3)
- XRCC5 (X-ray repair cross complementing 5)
- POLR1A (RNA polymerase I subunit A)
- TNKS (tankyrase)
- CHD1L (chromodomain helicase DNA binding protein 1 like)
- PNKP (polynucleotide kinase 3'-phosphatase)
- APLF (aprataxin and PNKP like factor)
